Organism: Homo sapiens
Source: Gene Ontology annotations
Aspect: biological process
Evidence codes: IDA direct assay; IEA electronic annotation; IMP mutant phenotype

Genes annotated directly (2):
- SLC25A46 (solute carrier family 25 member 46): involved in, IEA
- DNM1L (dynamin 1L): involved in, IDA PMID:11514614; IMP PMID:21822277; IMP PMID:27301544; IMP PMID:27328748

GO term: mitochondrial membrane fission
A process that is carried out at the cellular level which results in the separation of a single continuous mitochondrial membrane into two membranes and contributes to mitochondrial fission.
Identifier: GO:0090149
Synonyms: membrane fission involved in mitochondrial fission; mitochondrial membrane scission
Parent terms: is a membrane fission; part of mitochondrial fission
